ZNF143 (zinc finger protein 143)
Homo sapiens, ChEA3 tissue library, ovary

Content: genes co-expressed with the factor in samples of this tissue

Co-expressed genes (300):
TAF1A, MRPL39, RPF2, PPIL4, CWC27, SUCLA2, HBS1L, ZMYM5, CDK7, CLDND1, ZNF35, CCNH, RTN4IP1, MMADHC, CDADC1, SMN1, RIOX2, TIMM23, CWC22, NIFK, UCHL3, ZDHHC6, METTL18, OBI1, PEX3,
TVP23B, MRPS22, SRP19, MRPL47, TDP1, RABGEF1, SRFBP1, UTP15, SARNP, TRAF6, TFB1M, ZW10, ATP6V1D, WDR43, USPL1, TFB2M, UBE2N, CDC26, NRBF2, MOSPD1, SBDS, RAB5A, NAA35, ARMC8, EEF1E1,
ALG6, TGDS, EXOSC8, NMD3, CCDC59, PPID, IMPA1, XRCC4, NGDN, PGGT1B, SUMO1, COPB1, NDUFA12, NOL8, C3orf52, DGUOK, AK6, WBP4, RARS1, DERA, HSF2, GLMN, DDX47, RPL7, PAK1IP1,
STAM, EIF2S1, TCEAL8, MRPS10, DNAJC8, GTF2H1, COPS4, TTC27, BORA, PDSS2, GPN1, LTV1, SETD9, BMS1, PSMA1, AP3M1, BTBD10, TCP1, SLC25A14, HNRNPH2, RPP40, PPP2R3C, NUP58, SBDSP1, SNW1,
NDUFAF4, BBS7, COQ10B, EEF1AKMT1, PSMG2, FAM133B, RNASEH1, BLZF1, CDC123, DYRK4, TXNDC9, PDCD10, CACYBP, WDR36, DDX24, CEBPZ, LEO1, TAF13, TMA16, NUDCD1, KIF18A, SBNO1, MTIF3, ORC3, RP11-234B24.6,
BRIX1, C14orf39, PAIP2, TIMM17A, VTA1, PHF20, UFSP2, RP11-38C17.1, NOP10, GNL2, STYK1, MYNN, NOC3L, PTS, SRSF10, RND3, LRIF1, FBXO3, TIMCC, TXN, POMP, C14orf119, TBK1, CFAP20, PLRG1,
CH17-270A2.2, INTS7, ATP6V1H, TFG, ZNF57, THAP1, HDDC2, CTD-2021K4.1, SPART, GORAB, COA6, ANKRA2, TEX30, NOP58, GTF2B, LSM6, MED31, VAMP7, TRAPPC13, POP1, SHLD3, TMEM60, SLC35A1, PSMB5, STRAP,
NSF, TSACC, AL022067.1, UBE2A, ESD, PGM2, USP10, TPP2, MRPL32, MRPL50, TBPL1, SF3B6, POLR1F, MRPL1, HSPE1-MOB4, C2orf76, PSMA2, UBE2V2, ASF1A, RPL23AP53, RPAP3, CCDC112, TRMT10C, MPHOSPH10, ABCB7,
KATNA1, FARSB, DAD1, ATG5, NHEJ1, DDX1, SLC10A5, RTCB, HAT1, ST13, RAMAC, FASTKD2, API5, RNGTT, DIAPH3, PSMB6, TAF9, ABCE1, CSTF2, ZNF474, GGH, SMYD3, YES1, DPM1, HIKESHI,
VEPH1, RBM18, NEDD1, CAB39L, RSL1D1, FOXN2, MRPL44, U2SURP, MOCS2, CNOT9, CCDC15, COQ3, SAAL1, FRG1, METAP1, EIF5A2, DERL2, PSMB1, SSB, MB21D2, NAA20, SFT2D1, PSMB7, DYNLL1, DNAJA1,
IFTAP, TRMT10A, YOD1, DCAF13, TOM1L1, TMTC3, GNG5, SLC71A1, LSM12, OCIAD2, SKP1, PRPF38A, DEDD, SNX16, FAM81B, LARP4, PCMT1, RABL3, HMGB1, ARF4, LYSMD3, UBE2L3, UBE2D3, ATP6V1G1, THOC1,
XPA, TPRKB, BOLA3, TAF5, UBE2B, UPRT, APOO, METTL4, HSPH1, RNLS, CPAP, RAB38, RP11-762I7.5, MRPL35, WDHD1, COPS2, SACS, RP11-111K18.1, CAPZA1, COPS3, LAMTOR3, EFL1, PFDN1, ECHDC1, STX8
